Organism: Mus musculus
Source: Gene Ontology annotations
Aspect: molecular function
Evidence codes: IDA direct assay; IEA electronic annotation; IMP mutant phenotype; ISO sequence orthology; ISS sequence or structural similarity

Genes annotated directly (1):
- Epm2a (epilepsy, progressive myoclonic epilepsy, type 2 gene alpha): enables, IDA PMID:18040046; IDA (part of glycogen biosynthetic process) PMID:18040046; IMP PMID:18040046; IEA; 2 more

Further genes annotated to more specific terms (12):
Pfkfb1, G6pc2, Impa1, G6pc3, Impa2, G6pc1, Fbp1, Pfkfb4, Pfkfb2, Pfkfb3, Tigar, Fbp2

GO term: carbohydrate phosphatase activity
Catalysis of the reaction: carbohydrate phosphate + H2O = carbohydrate + phosphate.
Identifier: GO:0019203
Parent terms: is a phosphatase activity
Child terms with annotated genes: sugar-phosphatase activity (12)
